# GO0007010 cytoskeleton organization

Organism: Rattus norvegicus
Source: miEAA, miRWalk GO mature

microRNAs (15):
rno-let-7a-5p, rno-let-7b-5p, rno-let-7e, rno-let-7e-5p, rno-miR-139-5p, rno-miR-204-5p, rno-miR-21-5p, rno-miR-290, rno-miR-320-3p, rno-miR-338-3p, rno-miR-34a-5p, rno-miR-382-5p, rno-miR-485-5p, rno-miR-494-3p, rno-miR-98-5p
